Ectodermal Dysplasia
Homo sapiens, Harmonizome dataset HuGE Navigator Gene-Phenotype Associations

Ectodermal dysplasia is a group of conditions in which there is abnormal development of the skin, hair, nails, teeth, or sweat glands. (Human Phenotype Ontology, HP_0000968)

Set type: phenotype
Association: gene-phenotype associations by automated GWAS curation
Measurement: genetic association by text-mining

Genes (14):
ALDH2, BRAF, EDAR, HRAS, JAG2, KRAS, MAP2K1, MAP2K2, MID1, PTPN11, RAF1, SOS1, TP63, WNT10A
